microRNA set: Dcaf4
Species: Mus musculus
Database: miEAA, miRTarBase mature

microRNAs (4):
- mmu-miR-3090-3p
- mmu-miR-3473c
- mmu-miR-3473d
- mmu-miR-674-5p
